developmental and epileptic encephalopathy 68
Homo sapiens, Alliance of Genome Resources disease annotations

A developmental and epileptic encephalopathy characterized by progressive development of seizures starting in infancy, developmental delay, axial hypotonia, spasticity of the limbs, clonus, and cortical atrophy that has material basis in homozygous or compound heterozygous mutation in the TRAK1 gene on chromosome 3p22.1.

Identifier: DOID:0112204
Synonyms: DEE68; early infantile epileptic encephalopathy 68; EIEE68; TRAK1-RELATED CONDITION
Parent terms: is a early infantile epileptic encephalopathy; is a autosomal recessive disease; is a developmental and epileptic encephalopathy
Evidence codes: IAGP association of genotype and phenotype; IEA electronic annotation

Associated genes (3):
- HAP1 (huntingtin associated protein 1): implicated via orthology, IEA based on trak-1 (Cel)
- TRAK1 (trafficking kinesin protein 1): implicated, IAGP | implicated via orthology, IEA based on trak-1 (Cel)
- TRAK2 (trafficking kinesin protein 2): implicated via orthology, IEA based on trak-1 (Cel)
